# transporter inhibitor activity

Organism: Rattus norvegicus
Source: Gene Ontology annotations
Aspect: molecular function
Evidence codes: IEA electronic annotation; ISO sequence orthology

Binds to and stops, prevents, or reduces the activity of a transporter.

Genes annotated directly (1):
- Agrn (agrin): enables, ISO

Genes annotated directly: enables, IEA; ISO (5):
- Calm1 (calmodulin 1)
- Calm2 (calmodulin 2)
- Calm3 (calmodulin 3)
- Pcsk9 (proprotein convertase subtilisin/kexin type 9)
- Pln (phospholamban)

Further genes annotated to more specific terms (43):
- Alox15 (arachidonate 15-lipoxygenase)
- Ano9 (anoctamin 9)
- Bcl2 (BCL2, apoptosis regulator)
- Camk2d (calcium/calmodulin-dependent protein kinase II delta)
- Cav1 (caveolin 1)
- Cav3 (caveolin 3)
- Cftr (CF transmembrane conductance regulator)
- Commd1 (copper metabolism domain containing 1)
- Ensa (endosulfine alpha)
- Fkbp1b (FKBP prolyl isomerase 1B)
- Gstm2 (glutathione S-transferase mu 2)
- Gstm7 (glutathione S-transferase, mu 7)
- Hamp (hepcidin antimicrobial peptide)
- Itpr1 (inositol 1,4,5-trisphosphate receptor, type 1)
- Kcna5 (potassium voltage-gated channel subfamily A member 5)
- Kcne4 (potassium voltage-gated channel subfamily E regulatory subunit 4)
- Lamp1 (lysosome associated membrane protein 1)
- Lamp2 (lysosome associated membrane protein 2)
- Lynx1 (Ly6/neurotoxin 1)
- Mcub (mitochondrial calcium uniporter dominant negative subunit beta)
- Micu1 (mitochondrial calcium uptake 1)
- Nedd4 (NEDD4 E3 ubiquitin protein ligase)
- Nedd4l (NEDD4 like E3 ubiquitin protein ligase)
- Pacsin3 (protein kinase C and casein kinase substrate in neurons 3)
- Prkaca (protein kinase cAMP-activated catalytic subunit alpha)
- Prkacb (protein kinase cAMP-activated catalytic subunit beta)
- Rack1 (receptor for activated C kinase 1)
- Rrad (RRAD, Ras related glycolysis inhibitor and calcium channel regulator)
- Scn1b (sodium voltage-gated channel beta subunit 1)
- Scn3b (sodium voltage-gated channel beta subunit 3)
- Slc15a1 (solute carrier family 15 member 1)
- Slc30a1 (solute carrier family 30 member 1)
- Stom (stomatin)
- Stoml1 (stomatin like 1)
- Stoml3 (stomatin like 3)
- Stx1a (syntaxin 1A)
- Tmc7 (transmembrane channel-like 7)
- Tnni3 (troponin I3, cardiac type)
- Wnk1 (WNK lysine deficient protein kinase 1)
- Wnk3 (WNK lysine deficient protein kinase 3)
- Wnk4 (WNK lysine deficient protein kinase 4)
- Wwp2 (WW domain containing E3 ubiquitin protein ligase 2)
- Ywhae (tyrosine 3-monooxygenase/tryptophan 5-monooxygenase activation protein, epsilon)

Identifier: GO:0141110
Parent terms: is a molecular function inhibitor activity; is a transporter regulator activity
Child terms with annotated genes: channel inhibitor activity (46); iron ion transmembrane transporter inhibitor activity (1)
